Transcription factor: Six3 (sine oculis-related homeobox 3)
Species: Mus musculus
Database: DoRothEA, low-confidence levels D and E
Confidence scale: A (highest, curated) to E (lowest, predicted from motifs or co-expression)

Confidence E, positive mode of regulation (546):
9330159F19Rik, Aatk, Abca12, Ackr2, Acrbp, Actl6b, Adcyap1, Adgra1, Adgrg5, Adgrl3, Aicda, Aldh1l1, Aldh1l2, Aldh3a2, Alg1, Ampd1, Ankrd13a, Ankrd34c, Ap2m1, Arhgap11a, Arhgap25, Arhgap32, Arhgap4, Arhgap42, Armcx4,
Armh2, Ascl1, Asmt, Atat1, Atg101, Atl1, Atm, Atox1, Atp8a1, Avil, Avp, Bbs9, BC004004, BC017158, BC061212, BC080695, Bcan, Bcas1, Bcas3, Bend5, Bnipl, Brca2, Brf2, Brip1, Btd,
C130073F10Rik, C2cd2l, C87414, C87499, C87977, Ca10, Ca14, Cables1, Cacng1, Cacng2, Cacng3, Cacng7, Caln1, Camkv, Casp1, Casp12, Cav1, Cav2, Cblb, Ccdc12, Ccdc141, Ccdc171, Ccdc182, Ccl3, Cct2,
Cdk5r2, Cdkl5, Ceacam15, Ceacam9, Celf4, Cemip2, Cenpq, Cep128, Cep162, Cep290, Cercam, Cfap91, Chd2, Chrm3, Cibar2, Ciita, Cimap1d, Cimip1, Clasp1, Clic5, Clip2, Cnfn, Cnpy1, Cntn4, Cntrl,
Col6a3, Coro2a, Cplx2, Cps1, Crh, Csn3, Ctbs, Ctxn3, Cul7, Cylc1, Cyp3a11, Cyp3a13, Cyp3a16, Cyp3a25, Cyp3a41a, Cyp3a41b, Cyp3a44, Cyp3a57, Cyp3a59, Daam1, Dazl, Dclre1b, Dcp2, Ddx39b, Defb36,
Dgkb, Dhx35, Dio2, Dixdc1, Dlc1, Dll3, Dmbt1, Dmrta2, Dnah7a, Dnah7b, Dnah7c, Dnmt1, Dock1, Dock9, Drc5, Drd2, Drg1, Ect2, Edem1, Egr4, Ehf, Eif4enif1, Elapor2, Elavl4, Elf5,
Enpp2, Eppin, Erc2, Ergic1, Erich3, Exoc1, Fbxo41, Fcho2, Fermt1, Filip1, Fjx1, Fmc1, Focad, Gab3, Gabarapl2, Gabbr2, Gabra1, Gabra5, Gabrg2, Gad2, Gal3st1, Galntl5, Garin2, Garin5b, Gas2l2,
Gck, Gcnt1, Gh, Ghr, Glyctk, Gng7, Gngt1, Gnrh1, Gon4l, Gpr6, Gprc6a, Grhpr, Gria2, Grin1, H2-Ab1, Hnrnpul1, Hpca, Hrh3, Hspb9, Htr2c, Htr4, Htr5a, Hycc1, Ido2, Il17f,
Il1f9, Immt, Impa1, Ina, Inpp4b, Insl5, Iqsec2, Isl1, Itga4, Itih2, Jph3, Kank1, Kansl1l, Kat2a, Kazn, Kcnip2, Kcnk15, Kcnk7, Kcnmb2, Kcnq2, Kdm8, Keap1, Kidins220, Kif13b, Kif3a,
Kif5c, Klk1, Klk1b1, Klk1b11, Klk1b16, Klk1b21, Klk1b22, Klk1b24, Klk1b26, Klk1b27, Klk1b3, Klk1b4, Klk1b5, Klk1b8, Klk1b9, Krtap3-2, Krtap3-3, Krtap5-2, Ktn1, Ky, Lama1, Lamtor4, Larp1b, Larp4, Las1l,
Leprotl1, Lilra5, Lilra6, Lmna, Lpar5, Lrrc19, Lrrc30, Lrrc7, Lrrtm2, Lrtm2, Lst1, Lta4h, Ltbp3, Ly6g6d, Macf1, Mak, Mark3, Mdc1, Met, Mga, Mllt6, Mmd2, Mmut, Mpz, Mpzl2,
Mrap2, Mrpl11, Mrpl37, Mrps18a, Mtcl3, Mtfr2, Mtif2, Mycbp, Myh13, Myocd, Myt1l, Ncam2, Ncan, Ncapg2, Nde1, Ndufaf7, Neb, Nek1, Neurod6, Nfatc2, Nlrp12, Nmnat2, Npc2, Nr2e1, Nrep,
Numa1, Ocrl, Odad2, Ogt, Onecut2, Oog1, Oog2, Oog3, Oog4, Opn5, Or10g7, Or10g9, Or10g9b, Or11a4, Or4d5, Or4f6, Or51q1, Or51q1c, Or56a3, Or56a3b, Or56a4, Or56a5, Or5k15, Or5k16, Or5k17,
Or8g17, Or8g18, Or8g19, Or8g20, Or8g21, Or8g22, Or8g23, Or8g26, Or8g27, Or8g28, Or8g30, Or8g32, Or8g34, Otud7b, Otx2, P4hb, Pak1, Pak3, Pcdh12, Pdyn, Pidd1, Pigt, Pik3ap1, Pira2, Pirb,
Pkd1l2, Plcb1, Plce1, Pld1, Pls1, Pls3, Pml, Poc1b, Polr1e, Pou3f4, Pou6f2, Pparg, Ppp1r16a, Ppp2r2c, Pram1, Pramel1, Pramel11, Pramel12, Pramel13, Pramel14, Pramel15, Pramel16, Pramel17, Pramel39-ps, Pramel4,
Pramel48, Pramel5, Pramel52-ps, Pramel55, Pramel6, Pramel7, Prepl, Prg4, Prkar1a, Prkce, Prkcg, Prlr, Prmt7, Prr5l, Prss37, Prune2, Prx, Psma3, Ptk7, Rab29, Rabggtb, Rad50, Rad51d, Rangap1, Rasgrp3,
Retsat, Rfx8, Rgs7bp, Rlf, Rmi1, Rnf111, Rnf126, Rnf17, Rp1, Rpusd2, Rragc, Rxrg, S100a4, Sap18, Sap18b, Scamp1, Scg3, Scn1a, Scn3a, Scn8a, Sco1, Scoc, Scrn3, Sctr, Serpinb6a,
Serpinb6b, Serpinb6c, Serpinb6d, Serpinb6e, Serpinb9, Serpinb9b, Serpinb9c, Serpinb9d, Serpinb9e, Serpinb9f, Serpinb9g, Serpinb9h, Sgk2, Shtn1, Sirt2, Six6, Slamf7, Slc15a5, Slc17a6, Slc22a6, Slc24a4, Slc25a24, Slc25a36, Slc25a53, Slc32a1,
Slc39a13, Slc44a3, Slc9c1, Slitrk2, Slu7, Smap2, Smarcad1, Smim12, Smim18, Snap91, Snca, Sncb, Snrpd1, Snx14, Snx31, St3gal6, Stk31, Stra6, Strip1, Stt3a, Svop, Syndig1l, Syngr4, Sytl2, Szt2,
Tacc1, Tas2r103, Tas2r109, Tas2r110, Tas2r113, Tas2r115, Tas2r116, Tas2r117, Tas2r123, Tas2r125, Tas2r129, Tas2r140, Tbc1d21, Tbr1, Tceal3, Tceal5, Tceal6, Tcf3, Tcf4, Tdrd7, Tenm3, Tff2, Tg, Themis2, Tm4sf1,
Tmem147, Tmem163, Tmem17, Tmem233, Tmem235, Tmem239, Tmem260, Tmem270, Tmem45b, Tmem9, Trim37, Trim39, Trpm3, Trpm8, Trpv6, Tssk4, Ttc29, Tubgcp5, Txndc15, Ubash3a, Ubxn6, Unc5d, Unc80, Uty, Uvrag,
Vcf2, Vgll4, Vsig2, Vstm2b, Vwa3b, Vxn, Wdr25, Wdr72, Wfdc2, Wtap, Ythdf2, Zdhhc22, Zfand5, Zfp282, Zfp532, Zfp655, Zfp9, Zfy1, Zfy2, Zhx3, Zp3
